# Galactokinase deficiency

Organism: Homo sapiens
Source: Orphanet rare diseases and associated genes

A rare galactosemia characterized by early onset of cataract and an absence of the usual signs of classic galactosemia, although neonatal elevation of transaminases, bleeding diathesis and encephalopathy might be present in addition to cataract.

Associated genes (1):
- GALK1 (galactokinase 1): disease-causing germline mutation(s) (loss of function), PMID:10521295

Identifier: ORPHA:79237
Parent terms: is a Galactosemia
